PMC7359838 F1
Homo sapiens, Enrichr library PFOCR Pathways 2023

Study: PMC7359838
Set type: genes read from a pathway figure of a published paper
Resource: https://pfocr.wikipathways.org/

Genes (9):
ISY1, MAGOH, SLU7, SNRNP27, RBM22, AQR, CHERP, SNU13, PUF60
